respiratory growth: increased (lactate)
Saccharomyces cerevisiae S288C, Saccharomyces Genome Database phenotype annotations

Parent terms: is a respiratory growth: increased

Genes whose perturbation gives this phenotype (1):
- ERS1 (cystinosin-like protein ERS1): null, classical genetics, nonfermentable carbon source PMID:27142334
